Organism: Homo sapiens
Source: Human Phenotype Ontology gene annotations

Genes with this phenotype in their diseases (22):
- PROP1 (PROP paired-like homeobox 1): Combined pituitary hormone deficiencies, genetic forms (ORPHA:95494, frequent); Non-acquired panhypopituitarism (ORPHA:90695, frequent)
- POU1F1 (POU class 1 homeobox 1): Combined pituitary hormone deficiencies, genetic forms (ORPHA:95494, frequent)
- LHX4 (LIM homeobox 4): Combined pituitary hormone deficiencies, genetic forms (ORPHA:95494, frequent)
- FOXA2 (forkhead box A2): Combined pituitary hormone deficiencies, genetic forms (ORPHA:95494, frequent)
- TP63 (tumor protein p63): EEC syndrome (ORPHA:1896, occasional)
- POLR3H (RNA polymerase III subunit H): 46,XX gonadal dysgenesis (ORPHA:243, frequent)
- OTX2 (orthodenticle homeobox 2): Combined pituitary hormone deficiencies, genetic forms (ORPHA:95494, frequent)
- SOX3 (SRY-box transcription factor 3): Non-acquired panhypopituitarism (ORPHA:90695, frequent)
- GLI2 (GLI family zinc finger 2): Combined pituitary hormone deficiencies, genetic forms (ORPHA:95494, frequent)
- FIGLA (folliculogenesis specific bHLH transcription factor): 46,XX gonadal dysgenesis (ORPHA:243, frequent)
- MRPS22 (mitochondrial ribosomal protein S22): 46,XX gonadal dysgenesis (ORPHA:243, frequent)
- BMP15 (bone morphogenetic protein 15): 46,XX gonadal dysgenesis (ORPHA:243, frequent)
- HESX1 (HESX homeobox 1): Combined pituitary hormone deficiencies, genetic forms (ORPHA:95494, frequent)
- FSHR (follicle stimulating hormone receptor): 46,XX gonadal dysgenesis (ORPHA:243, frequent)
- SPIDR (scaffold protein involved in DNA repair): 46,XX gonadal dysgenesis (ORPHA:243, frequent)
- NR5A1 (nuclear receptor subfamily 5 group A member 1): 46,XX gonadal dysgenesis (ORPHA:243, frequent)
- BNC1 (basonuclin zinc finger protein 1): 46,XX gonadal dysgenesis (ORPHA:243, frequent)
- NUP107 (nucleoporin 107): 46,XX gonadal dysgenesis (ORPHA:243, frequent)
- MSH4 (mutS homolog 4): 46,XX gonadal dysgenesis (ORPHA:243, frequent)
- ACTB (actin beta): Becker nevus syndrome (ORPHA:64755, frequent)
- ZSWIM7 (zinc finger SWIM-type containing 7): 46,XX gonadal dysgenesis (ORPHA:243, frequent)
- PSMC3IP (PSMC3 interacting protein): 46,XX gonadal dysgenesis (ORPHA:243, frequent)

Further genes annotated to more specific terms (53):
ANOS1, ANTXR1, CCDC141, CDC45, CDC6, CDT1, CHD7, DCC, DUSP6, DYRK1A, EFNB1, EMX2, ESR1, FEZF1, FGF17, FGF8, FGFR1, FLRT3, FSHB, GMNN, GNRH1, GNRHR, HS6ST1, IKBKG, IL17RD,
KCTD1, KISS1, KISS1R, LEF1, LMNA, MAF, NDNF, NHLH2, NIN, NSMF, ORC1, ORC4, ORC6, PLXND1, POC1A, PROK2, PROKR2, REV3L, SEMA3A, SOX10, SPRY4, TAC3, TACR3, TBX3, TWIST2,
USP9X, WDR11, YY1

Phenotype: Aplasia/Hypoplasia of the breasts
Absence or underdevelopment of the breasts.
Identifier: HP:0010311
Synonyms: Absent/small breasts; Absent/underdeveloped breasts
Parent terms: is a Abnormal breast morphology
Child terms with annotated genes: Breast hypoplasia (48); Breast aplasia (17)
